Organism: Homo sapiens
Source: Harmonizome dataset HMDB Metabolites of Enzymes
Set type: metabolite
Association: protein-metabolite associations by manual literature curation
Measurement: association by literature curation

Genes (77):
ABCB4, APOA5, ARFGAP1, ATP10A, ATP10B, ATP10D, ATP11A, ATP11B, ATP11C, ATP8A1, ATP8A2, ATP8B1, ATP8B2, ATP8B3, ATP8B4, ATP9A, BDH1, CEPT1, CHKA, CHPT1, CLC, LCAT, LPCAT1, LPCAT2, LPCAT3,
LRAT, LYPLA1, LYPLA2, MOGAT2, PCTP, PCYT1A, PCYT1B, PEBP1, PEBP4, PEMT, PITPNA, PITPNB, PITPNM1, PITPNM2, PITPNM3, PLA2G10, PLA2G12A, PLA2G12B, PLA2G15, PLA2G1B, PLA2G2A, PLA2G2C, PLA2G2D, PLA2G2E, PLA2G2F,
PLA2G3, PLA2G4A, PLA2G4B, PLA2G4C, PLA2G4D, PLA2G4E, PLA2G4F, PLA2G5, PLA2G6, PLB1, PLCD3, PLD1, PLD2, PLD3, PLD4, PLD6, PLSCR1, PLSCR2, PLSCR3, PLSCR4, PLSCR5, PLTP, PNPLA6, PTDSS1, SCGB1A1,
SGMS1, SGMS2

Set: PC(18:1(9Z)/18:4(6Z,9Z,12Z,15Z))
Link: http://www.hmdb.ca/metabolites/HMDB08108
